Organism: Homo sapiens
Source: Harmonizome dataset DisGeNET Gene-Disease Associations
Set type: disease
Association: gene-disease associations curated from genetic association studies
Measurement: genetic association by data aggregation from genome-wide association and other genetic association studies

Genes (10):
COL1A2, COL2A1, DCN, DOCK11, MATN1, SLC26A2, SLC26A3, SLC26A4, SLC26A5, TRIP11

Gene list: Achondrogenesis
An osteochondrodysplasia that has_material_basis_in deficient endochondral ossification which results_in dwarfism, short-trunk, short-limbed, anascara, disaprportionately large cranium, and a narrow chest which leads to death in utero or during early neonatal period. (Human Disease Ontology, DOID_0080043)
Link: https://www.disgenet.org/browser/0/1/0/C0001079
